# PMC4330385-supp Gkv024 nar-03005-x-2014-File010.pdf-58-HAND1 HAND1

Organism: Homo sapiens
Source: Enrichr library Rummagene transcription factors
Set type: gene sets mined from supplementary tables of open-access papers
Resource: https://rummagene.com/

Genes (21):
HAVCR2, MSX2, ADAM19, SLIT3, FBLL1, EBF1, RAB24, KCNMB1, NIPAL4, UIMC1, KIAA1191, CCNG1, GABRP, F12, PANK3, GPRIN1, TENM2, WWC1, ATP10B, CLINT1, STK10

Study: PMC4330385
